Organism: Homo sapiens
Source: Harmonizome dataset HMDB Metabolites of Enzymes
Set type: metabolite
Association: protein-metabolite associations by manual literature curation
Measurement: association by literature curation

Genes (34):
- APOA1 (apolipoprotein A1)
- APOA4 (apolipoprotein A4)
- APOA5 (apolipoprotein A5)
- APOB (apolipoprotein B)
- APOC3 (apolipoprotein C3)
- APOE (apolipoprotein E)
- CD36 (CD36 molecule (CD36 blood group))
- CEL (carboxyl ester lipase)
- CES1 (carboxylesterase 1)
- CETP (cholesteryl ester transfer protein)
- CPT1A (carnitine palmitoyltransferase 1A)
- CPT1B (carnitine palmitoyltransferase 1B)
- CPT2 (carnitine palmitoyltransferase 2)
- DGAT1 (diacylglycerol O-acyltransferase 1)
- DGAT2 (diacylglycerol O-acyltransferase 2)
- LIPA (lipase A, lysosomal acid type)
- LIPC (lipase C, hepatic type)
- LIPE (lipase E, hormone sensitive type)
- LIPF (lipase F, gastric type)
- LIPG (lipase G, endothelial type)
- LPL (lipoprotein lipase)
- MGLL (monoglyceride lipase)
- MOGAT1 (monoacylglycerol O-acyltransferase 1)
- MOGAT2 (monoacylglycerol O-acyltransferase 2)
- MOGAT3 (monoacylglycerol O-acyltransferase 3)
- MTTP (microsomal triglyceride transfer protein)
- P4HB (prolyl 4-hydroxylase subunit beta)
- PLB1 (phospholipase B1)
- PNLIP (pancreatic lipase)
- PNLIPRP1 (pancreatic lipase related protein 1)
- PNLIPRP2 (pancreatic lipase related protein 2 (gene/pseudogene))
- PNPLA3 (patatin like domain 3, 1-acylglycerol-3-phosphate O-acyltransferase)
- PNPLA4 (patatin like domain 4, phospholipase and triacylglycerol lipase)
- SLC27A1 (solute carrier family 27 member 1)

Set: TG(16:1(9Z)/20:2n6/20:3n6)
Link: http://www.hmdb.ca/metabolites/HMDB48797
